vas deferens
Caenorhabditis elegans, WormBase anatomy annotations

That portion of the male reproductive tract, through which sperm are delivered to the proctodeum and then the cloaca in the tail.  Thus that portion which is distal to the testis, made of a total of 30 cells.

Identifier: WBbt:0005337
Parent terms: is a Anatomy; part of male gonad
Child terms with annotated genes: gon male vdef (7); vas deferens valve region (4)

Genes expressed here (20):
- aqp-3 (Aquaporin-3): WBPaper00029039
- C09G12.5 (DUF148 domain-containing protein): WBPaper00055648
- clec-137 (C-type LECtin): WBPaper00055648
- clec-161 (C-type lectin domain-containing protein 161): WBPaper00026629
- clec-207 (C-type lectin domain-containing protein): WBPaper00050231
- clec-219 (C-type lectin domain-containing protein): WBPaper00050231
- dmd-3 (Doublesex- and mab-3-related transcription factor dmd-3): WBPaper00066894
- egl-8 (1-phosphatidylinositol 4,5-bisphosphate phosphodiesterase;1-phosphatidylinositol 4,5-bisphosphate phosphodiesterase beta egl-8;Phosphoinositide phospholipase C): WBPaper00026608
- F59B2.12 (uncharacterized protein): WBPaper00050231
- fipr-17 (FIP (Fungus-Induced Protein) Related): WBPaper00055648
- itr-1 (Inositol 1,4,5-trisphosphate receptor itr-1): WBPaper00026608
- K09C8.2 (uncharacterized protein): WBPaper00026629; WBPaper00026839
- let-721 (Electron transfer flavoprotein-ubiquinone oxidoreductase, mitochondrial): WBPaper00035219
- plc-3 (1-phosphatidylinositol 4,5-bisphosphate phosphodiesterase gamma plc-3): WBPaper00026608; WBPaper00032000
- plc-4 (Phosphoinositide phospholipase C): WBPaper00026608
- plg-1 (copulatory PLuG formation): WBPaper00032027 | partial, WBPaper00032027
- snt-1 (C2 domain-containing protein;Synaptotagmin-1): WBPaper00001750
- srf-3 (UDP-galactose/UDP-N-acetylglucosamine transporter srf-3): WBPaper00024246
- ten-1 (EGF-like domain-containing protein;Teneurin-1;Tox-GHH domain-containing protein): WBPaper00025239
- try-5 (Trypsin-like protease try-5): WBPaper00040451

Further genes annotated to more specific terms (4):
B0207.5, enpp-1, lin-29, swm-1
